# separation

Organism: Homo sapiens
Source: Harmonizome dataset GeneRIF Biological Term Annotations
Set type: biological term
Association: gene-biological term associations from literature-supported statements describing functions of genes
Measurement: association by literature curation

Genes (104):
- ABCC2 (ATP binding cassette subfamily C member 2)
- ACTR2 (actin related protein 2)
- ACTR3 (actin related protein 3)
- ADRB2 (adrenoceptor beta 2)
- APOBEC3B (apolipoprotein B mRNA editing enzyme catalytic subunit 3B)
- APOBEC3F (apolipoprotein B mRNA editing enzyme catalytic subunit 3F)
- APP (amyloid beta precursor protein)
- ARF6 (ARF GTPase 6)
- AURKA (aurora kinase A)
- AURKB (aurora kinase B)
- BACE1 (beta-secretase 1)
- BDNF (brain derived neurotrophic factor)
- BLM (BLM RecQ like helicase)
- BUB1B (BUB1 mitotic checkpoint serine/threonine kinase B)
- CAPN1 (calpain 1)
- CBX3 (chromobox 3)
- CBX5 (chromobox 5)
- CCNB1 (cyclin B1)
- CCND2 (cyclin D2)
- CD1A (CD1a molecule)
- CD24 (CD24 molecule)
- CDC14A (cell division cycle 14A)
- CDH1 (cadherin 1)
- CDH3 (cadherin 3)
- CDK1 (cyclin dependent kinase 1)
- CDK4 (cyclin dependent kinase 4)
- CFTR (CF transmembrane conductance regulator)
- CIP2A (cellular inhibitor of PP2A)
- CLCN1 (chloride voltage-gated channel 1)
- CLEC1B (C-type lectin domain family 1 member B)
- CSF3 (colony stimulating factor 3)
- CTNNB1 (catenin beta 1)
- CYP2C19 (cytochrome P450 family 2 subfamily C member 19)
- CYP2C9 (cytochrome P450 family 2 subfamily C member 9)
- DRD4 (dopamine receptor D4)
- DSC2 (desmocollin 2)
- EGFR (epidermal growth factor receptor)
- EPB41L5 (erythrocyte membrane protein band 4.1 like 5)
- ERBB3 (erb-b2 receptor tyrosine kinase 3)
- ESPL1 (extra spindle pole bodies like 1, separase)
- F5 (coagulation factor V)
- F7 (coagulation factor VII)
- FCGR2A (Fc gamma receptor IIa)
- FCGR3B (Fc gamma receptor IIIb)
- FUT4 (fucosyltransferase 4)
- GATA1 (GATA binding protein 1)
- GDF2 (growth differentiation factor 2)
- GH1 (growth hormone 1)
- GRK2 (G protein-coupled receptor kinase 2)
- GTF2I (general transcription factor IIi)
- HLA-DRB1 (major histocompatibility complex, class II, DR beta 1)
- HRAS (HRas proto-oncogene, GTPase)
- HTT (huntingtin)
- IL6 (interleukin 6)
- ITGA2B (integrin subunit alpha 2b)
- ITGB1 (integrin subunit beta 1)
- ITGB3 (integrin subunit beta 3)
- JUN (Jun proto-oncogene, AP-1 transcription factor subunit)
- KIF11 (kinesin family member 11)
- KIF15 (kinesin family member 15)
- LEF1 (lymphoid enhancer binding factor 1)
- MAD2L1 (mitotic arrest deficient 2 like 1)
- MAN1B1 (mannosidase alpha class 1B member 1)
- MAPT (microtubule associated protein tau)
- MIR139 (microRNA 139)
- MIR335 (microRNA 335)
- MIR675 (microRNA 675)
- NDEL1 (nudE neurodevelopment protein 1 like 1)
- NEK2 (NIMA related kinase 2)
- NEK6 (NIMA related kinase 6)
- NEK7 (NIMA related kinase 7)
- NEK9 (NIMA related kinase 9)
- NRP1 (neuropilin 1)
- PALS1 (protein associated with LIN7 1, MAGUK p55 family member)
- PDIA2 (protein disulfide isomerase family A member 2)
- PDPN (podoplanin)
- PEX19 (peroxisomal biogenesis factor 19)
- PIK3R1 (phosphoinositide-3-kinase regulatory subunit 1)
- PLK1 (polo like kinase 1)
- PPA1 (inorganic pyrophosphatase 1)
- PPP1CC (protein phosphatase 1 catalytic subunit gamma)
- PPP1R2 (protein phosphatase 1 regulatory inhibitor subunit 2)
- PPP1R42 (protein phosphatase 1 regulatory subunit 42)
- PROM1 (prominin 1)
- PTK2B (protein tyrosine kinase 2 beta)
- PTTG1 (PTTG1 regulator of sister chromatid separation, securin)
- RAD21 (RAD21 cohesin complex component)
- RUNX1 (RUNX family transcription factor 1)
- SGCE (sarcoglycan epsilon)
- SLC6A4 (solute carrier family 6 member 4)
- SMN1 (survival of motor neuron 1, telomeric)
- SMN2 (survival of motor neuron 2, centromeric)
- SNCA (synuclein alpha)
- SNCB (synuclein beta)
- SOD1 (superoxide dismutase 1)
- TEX14 (testis expressed 14, intercellular bridge forming factor)
- TF (transferrin)
- TGFB1 (transforming growth factor beta 1)
- TP53 (tumor protein p53)
- TP63 (tumor protein p63)
- TP73 (tumor protein p73)
- TPX2 (TPX2 microtubule nucleation factor)
- TSPO (translocator protein)
- UBE4A (ubiquitination factor E4A)
